synovia
Homo sapiens, Harmonizome dataset GeneRIF Biological Term Annotations

A transparent viscid lubricating fluid secreted by a membrane of an articulation, bursa, or tendon sheath. (BRENDA Tissue and Enzyme Source Ontology, BTO_0001339)

Set type: biological term
Association: gene-biological term associations from literature-supported statements describing functions of genes
Measurement: association by literature curation

Genes (9):
- FASLG (Fas ligand)
- IL10 (interleukin 10)
- IL17A (interleukin 17A)
- MMP1 (matrix metallopeptidase 1)
- MMP12 (matrix metallopeptidase 12)
- MMP2 (matrix metallopeptidase 2)
- MMP3 (matrix metallopeptidase 3)
- MMP7 (matrix metallopeptidase 7)
- PROC (protein C, inactivator of coagulation factors Va and VIIIa)
